Organism: Bos taurus
Source: Gene Ontology annotations
Aspect: biological process
Evidence codes: IBA biological aspect of ancestor; IEA electronic annotation; ISS sequence or structural similarity

Genes annotated directly (5):
- GCLC (glutamate-cysteine ligase catalytic subunit): involved in, IEA; IBA
- GCLM (glutamate-cysteine ligase modifier subunit): involved in, IEA; ISS; IBA
- GGT1 (gamma-glutamyltransferase 1): involved in, IEA
- GSS: involved in, IEA; IBA
- SLC1A1 (solute carrier family 1 member 1): involved in, IEA

GO term: glutathione biosynthetic process
The chemical reactions and pathways resulting in the formation of glutathione, the tripeptide glutamylcysteinylglycine, which acts as a coenzyme for some enzymes and as an antioxidant in the protection of sulfhydryl groups in enzymes and other proteins.
Identifier: GO:0006750
Synonyms: glutathione anabolism; glutathione biosynthesis; glutathione formation; glutathione synthesis
Parent terms: is a glutathione metabolic process; is a nonribosomal peptide biosynthetic process; is a modified amino acid biosynthetic process; is a sulfur compound biosynthetic process
